Organism: Homo sapiens
Source: ChEA3 tissue library, all tissues
Content: genes co-expressed with the factor in samples of this tissue

Co-expressed genes (300):
CCDC181, PDZD8, GBA3, FABP2, SI, SLC5A1, ACE2, MEP1A, ACE, APOBEC1, RBP2, MEP1B, CDHR2, ENPEP, MYO1A, CPO, FABP6, XPNPEP2, SLC6A19, SLC10A2, MUC17, GUCA2A, CLRN3, SLC15A1, PRAP1,
TMIGD1, SLC7A9, MALRD1, CLCA1, MOGAT2, MTTP, CDHR5, DPEP1, ALDOB, TM4SF20, PLS1, DEFA6, BTNL3, GUCY2C, FAM3B, RP11-182I10.2, SLC5A12, HNF4G, AOC1, SLC13A2, DEFA5, HHLA2, C11orf86, PRR15L, CCL25,
ITLN2, EPS8L3, MISP, CHP2, USH1C, NHERF4, C17orf78, TBC1D3B, SLC39A5, GUCA2B, CUBN, BTNL8, AMN, SLC23A1, APOA4, GOLGA6D, C3orf52, ACSL5, GOLGA6L17P, NAALADL1, FAM153A, KRT20, TSPAN8, CDH17, SLC51B,
ADGRG7, ANKRD13A, ENTPD8, CREB3L3, DGAT1, SLC13A1, TMEM253, SPATA31D5P, LRRC66, B3GALT5, RP11-483E23.2, UGT2A3, CES2, GOLGA6B, SPINK4, ISX, DMBT1, NR1H4, MGAM2, PHGR1, GOLGA2P6, PTPRH, KCNJ13, EPCAM, REG4,
CLDN7, DHRS11, MGAM, ANPEP, FAM153B, MUC13, REG3A, GPA33, GOLGA6L22, CDX1, OLFM4, KHK, INS, MUC3A, GOLGA6L2, ALPI, TUBAL3, EVX1, ZG16, IAPP, OAT, LGALS4, PLB1, RP11-24M17.5, SPZ1,
MALL, MAOA, SMIM22, PTPN3, UNC5CL, SLC3A1, BAIAP2L2, TRMT13, SLC5A9, SDCBP2, RP11-578F21.4, PPP1R14D, CYP4F12, VIL1, SPATA31D1, OR2H1, BPIFA3, SPATA31F1, GARIN5B, TMCO5B, TSKS, LRRC19, TBC1D28, OR7E156P, DUSP21,
GOLGA6L5P, LRTM3, RNASEH1P2, ABCG2, NEFHP1, SELENOP, RP11-566K19.5, TBC1D3I, CABS1, GOLGA6L6, MS4A10, ANKRD30BP3, AKR7A3, RP11-104H15.12, TBC1D29P, TM6SF2, PBLD, KIF2B, TMX2, CALR3, GNA11, SMIM24, GOLGA6L10, GCNT4, CDX2,
RP11-114H24.2, TMEM31, TFF3, TMEM191C, GOLGA6L7, TTLL8, MTRNR2L11, GDA, CLDN15, PLA2G2A, TBC1D3F, RP11-526D8.7, ZDHHC19, ERICH4, C1orf115, HEPH, GOLGA8F, TMPRSS4, TBATA, ELOA2, SPATA31E1, POF1B, UGT1A5, TBC1D3P1, CTB-134H23.2,
FAM186A, RNF133, SOWAHA, CCL15-CCL14, ADAMDEC1, SLC6A10P, SEC22B, RP11-360D2.1, INAVA, RP11-147L13.7, TRIM17, SULT1A2, CYLC2, TBC1D3K, HOMER2P2, C20orf173, TMEM191A, PRSS8, NR1I2, FAM187B, CCDC54, GARIN3, MTMR11, EEF1AKMT3, IL22RA1,
DRICH1, SRRM5, RP11-404K5.2, GTF2IP20, GOLGA8O, HKDC1, MROH5, RP11-266L9.3, GARIN6, TBC1D3P2, FUT3, CCDC185, GCNT3, CYP2C18, SLC46A3, AP2A1, RP11-798K23.3, TMEM45B, C3orf22, RETNLB, C20orf141, UGT1A10, OR11K1P, MYO5B, SLC1A1,
RNF148, GGT6, ERICH2, ZNF165, NAT2, CCDC188, CYP4F2, MYO7B, C10orf120, SPPL2C, MYH14, AC026150.6, OTC, CCDC196, RP11-400G3.5, PLCB3, EPB41L4B, TINAG, GOLGA6C, SCIN, CTC-441N14.4, CYP2J2, HMGB4, PLA2G12AP1, TXNDC2,
RP11-1379J22.7, RP11-613H2.1, CDC42EP5, LRRC37A3, HOMER2P1, RP11-457D20.2, H1-7, SPANXN5, TMEM191B, TMCO2, INS-IGF2, RNF151, SLC17A4, HAUS6P1, NPIPB6, FSCB, EQTN, TBC1D3G, LRRC37A6P, CTC-278L1.1, SPATA31A5, CAPZA3, TMEM54, RAB33B, ACTL7B

Transcription factor: MYRFL (myelin regulatory factor like)
